anogenital venereal wart
Danio rerio, Alliance of Genome Resources disease annotations

A viral infectious disease that results in infection located in skin of vagina, cervix, uterus, anus, penis, scrotum, mouth, or throat, has material basis in human papillomaviruses (types 6 and 11), which are transmitted by direct contact with the skin during oral, genital, or anal sex with an infected partner. The infection has symptom anogenital warts.

Identifier: DOID:11168
Synonyms: anogenital human papilloma virus infectious disease; anogenital warts; condyloma acuminatum; Condylomata Acuminata; Genital Wart; Genital Warts
Parent terms: is a vaginal disease; is a penile disease; is a anus disease; is a skin papilloma; is a Viral Sexually Transmitted Diseases
Evidence codes: IEA electronic annotation

Associated genes (32):
- il10 (interleukin 10): marker via orthology, IEA based on IL10 (Hsa)
- tlr4ba (toll-like receptor 4b, duplicate a): marker via orthology, IEA based on TLR4 (Hsa)
- il4 (interleukin 4): marker via orthology, IEA based on IL4 (Hsa)
- il12ba (interleukin 12Ba): marker via orthology, IEA based on IL12B (Hsa)
- ccl20a.4 (C-C motif chemokine ligand 20a, duplicate 4): marker via orthology, IEA based on CCL20 (Hsa)
- cd28 (CD28 molecule): marker via orthology, IEA based on CTLA4 (Hsa)
- ptpn6 (protein tyrosine phosphatase non-receptor type 6): marker via orthology, IEA based on PTPN6 (Hsa)
- tgfb1b (transforming growth factor, beta 1b): marker via orthology, IEA based on TGFB1 (Hsa)
- ifnphi3 (interferon phi 3): marker via orthology, IEA based on IFNA6 (Hsa)
- tnfrsf18 (tumor necrosis factor receptor superfamily, member 18): marker via orthology, IEA based on TNFRSF18 (Hsa)
- tlr2 (toll-like receptor 2): marker via orthology, IEA based on TLR2 (Hsa)
- tlr7 (toll-like receptor 7): marker via orthology, IEA based on TLR7 (Hsa)
- ccl20a.3 (C-C motif chemokine ligand 20a, duplicate 3): marker via orthology, IEA based on CCL20 (Hsa)
- tnfa (tumor necrosis factor a (TNF superfamily, member 2)): marker via orthology, IEA based on TNF (Hsa)
- il12bb (interleukin 12B, b): marker via orthology, IEA based on IL12B (Hsa)
- il21 (interleukin 21): marker via orthology, IEA based on IL21 (Hsa)
- tlr3 (toll-like receptor 3): marker via orthology, IEA based on TLR3 (Hsa)
- myd88 (MYD88 innate immune signal transduction adaptor): marker via orthology, IEA based on MYD88 (Hsa)
- tgfb1a (transforming growth factor, beta 1a): marker via orthology, IEA based on TGFB1 (Hsa)
- serpinf1 (serpin peptidase inhibitor, clade F (alpha-2 antiplasmin, pigment epithelium derived factor), member 1): marker via orthology, IEA based on SERPINF1 (Hsa)
- ptpn11b (protein tyrosine phosphatase non-receptor type 11b): marker via orthology, IEA based on PTPN11 (Hsa)
- foxp3a (forkhead box P3a): marker via orthology, IEA based on FOXP3 (Hsa)
- tlr9 (toll-like receptor 9): marker via orthology, IEA based on TLR9 (Hsa)
- foxp3b (forkhead box P3b): marker via orthology, IEA based on FOXP3 (Hsa)
- il6 (interleukin 6 (interferon, beta 2)): marker via orthology, IEA based on IL6 (Hsa)
- tnfb (tumor necrosis factor b (TNF superfamily, member 2)): marker via orthology, IEA based on TNF (Hsa)
- ifnphi2 (interferon phi 2): marker via orthology, IEA based on IFNA6 (Hsa)
- ptpn11a (protein tyrosine phosphatase non-receptor type 11a): marker via orthology, IEA based on PTPN11 (Hsa)
- tlr8b (toll-like receptor 8b): marker via orthology, IEA based on TLR8 (Hsa)
- ccl20l (C-C motif chemokine ligand 20-like): marker via orthology, IEA based on CCL20 (Hsa)
- ccl20b (C-C motif chemokine ligand 20b): marker via orthology, IEA based on CCL20 (Hsa)
- tlr8a (toll-like receptor 8a): marker via orthology, IEA based on TLR8 (Hsa)
